# endosome

Organism: Drosophila melanogaster
Source: Gene Ontology annotations
Aspect: cellular component
Evidence codes: EXP inferred from experiment; IBA biological aspect of ancestor; IDA direct assay; IEA electronic annotation; ISS sequence or structural similarity

A vacuole to which materials ingested by endocytosis are delivered.

Genes annotated directly (51):
- ALiX (ALG-2 interacting protein X): is active in, IBA | located in, ISS
- AMPKalpha (AMP-activated protein kinase alpha subunit): located in, IDA PMID:29084199
- Arf1 (ADP ribosylation factor 1): located in, IDA PMID:24707047
- asrij (asrij): is active in, IBA | located in, IDA PMID:23972987; IDA PMID:24707047; IEA
- Cad99C (Cadherin 99C): colocalizes with, IDA PMID:25639794
- CG4074 (uncharacterized protein): is active in, IBA | located in, ISS; IEA
- CG8202 (uncharacterized protein): is active in, IBA | located in, ISS; IEA
- Delta (delta): located in, IDA PMID:19295516
- dor (deep orange): is active in, IBA | located in, IDA PMID:19158398; IEA
- fab1 (fab1 kinase): located in, IDA PMID:16837550
- fwe (flower): located in, EXP PMID:33300871; IEA
- fz (frizzled): colocalizes with, IDA PMID:16459300
- gol (goliath): located in, IDA PMID:23353890
- gzl (godzilla E3 ubiquitin protein ligase): located in, IDA PMID:23353890
- hbs (hibris): colocalizes with, IDA PMID:22814602
- hh (hedgehog): located in, IDA PMID:17484784
- hook (hook): located in, IDA PMID:11238449; EXP PMID:8682859; IEA
- Hrs (Hepatocyte growth factor regulated tyrosine kinase substrate): located in, IDA PMID:20404143
- inaC (inactivation no afterpotential C): colocalizes with, IDA PMID:25639794
- IPIP (Inositol phosphatase interacting protein): located in, IDA PMID:30799246
- Klp98A (Kinesin-like protein at 98A): colocalizes with, ISS
- l(2)gd1 (lethal (2) giant discs 1): located in, EXP PMID:33349255; IEA
- Lkb1 (Lkb1 kinase): located in, IDA PMID:29084199
- mon2 (monensin sensitivity 2): located in, IDA PMID:21610029
- mop (myopic): is active in, IBA | located in, IDA PMID:20404143; IEA
- Mvl (Malvolio): located in, IDA PMID:18281333
- N (Notch): located in, IDA PMID:19295516; IEA
- neur (neuralized): colocalizes with, IDA PMID:17065551
- Nost (Nostrin): located in, IDA PMID:25413347
- Ocrl (Oculocerebrorenal syndrome of Lowe): located in, IDA PMID:30799246
- osk (oskar): located in, EXP PMID:33891588; IEA
- pkaap (pkaap): located in, IDA PMID:27190105
- Rab11 (Rab11): located in, IDA PMID:16137758
- Rab30 (Rab30): located in, IDA PMID:19001129
- Rab4 (Rab4): located in, IDA PMID:25453831
- Rab8 (Rab8): is active in, IBA | located in, IDA PMID:28228250
- Rbsn-5 (Rabenosyn-5): located in, IDA PMID:18272590
- Sec15 (Secretory 15): located in, IDA PMID:16137928; IDA PMID:21835342
- Sema5c (Semaphorin 5c): located in, EXP PMID:30827914; IEA
- SH3PX1 (SH3 and PX domain containing 1): located in, IDA PMID:30799246
- shrb (shrub): located in, EXP PMID:33349255; IEA
- sona (sol narae): located in, IDA PMID:27535473
- Vps16A (Vacuolar protein sorting 16A): is active in, IBA | located in, IDA PMID:19158398; IEA
- Vps26 (Vacuolar protein sorting 26): is active in, IBA | located in, ISS
- Vps29 (Vacuolar protein sorting 29): is active in, IBA | located in, ISS; IEA
- Vps35 (Vacuolar protein sorting 35): located in, IDA PMID:18057029; ISS
- Vps4 (Vacuolar protein sorting 4): is active in, IBA | located in, ISS PMID:19194501
- Vps50 (Vacuolar protein sorting 50): located in, IDA PMID:25453831
- wash (washout): located in, IDA PMID:23322046
- Wdfy2 (WD repeat and FYVE domain containing 2): located in, IDA PMID:29084199
- Ykt6 (YKT6 v-SNARE): located in, ISS PMID:15544955

Genes annotated directly: located in, IEA (16):
Alg-2, Bruce, CDase, CG14435, CG34133, Cubn2, Ehbp1, Evi5, MICAL-like, Snx27, Snx3, Stam, TSG101, Vps28, Vps8, yl

Genes annotated directly: is active in, IBA (23):
Rab9Fa, lqfR, Rab9Fb, Synd, Rab3, Strump, Vamp7, RabX2, Vps11, Pi3K59F, CG3529, Rab9E, SWIP, Rab40, CG31729, CG15099, Rab9D, Uvrag, lqf, Pi4KIIalpha, CG2224, Rab9Db, Rab26

Genes annotated directly: located in, ISS (10):
Snx6, Ist1, CG13442, Cralbp, CG32407, Snx1, Vps36, CG16957, CG10657, CG32485

Further genes annotated to more specific terms (223):
CenB1A, Vps25, Arf6, CG5608, Tsf2, stac, Vps37B, CG10301, CHMP2B, Vps53, comm, Bet5, acs, Khc-73, lsn, Vps60, brun, Rip11, uif, Osi19, inaE, PIP4K, wls, sca, CG12926,
Sara, Osi17, Vha55, CG42638, ninaE, Vps16B, aph-1, pHCl-2, shg, CG3823, Rab23, dx, CG30273, sky, Vps13, Rab39, ema, Npc1a, CG15012, CG6005, Rab5, Rab32, Rab21, dsb, HPS4,
CG10435, prd1, Trs20, Rab9, Sec5, CG3091, CG2611, CG5498, cold, Hmt-1, Start1, CG30339, CG7523, Rab14, Ser, Chmp1, dbr, Lamp1, Snx16, Rubicon, CG30196, Gapvd1, Sbf, sp3, FAM21,
Vps2, CG31636, car, CG32225, CG33514, Vps13D, CG13511, ClC-c, Trpml, TBC1D23, Osi9, Vsp37A, Sans, nuf, ClC-b, SIDL, CG2663, Rab10, CG3526, path, Vps52, ifc, CG32280, Bulli, Whamy,
htt, CG9067, unc-13-4A, CG4250, Vps45, blow, Trs23, VhaAC39-2, Mvb12, CG13510, VhaAC39-1, tty, CG3309, hemo, CG1902, CG15118, Tsf3, FIG4, Rab35, arr, Lamtor1, spdo, Vps24, Mon1, Vps20,
CG43345, Osi23, ed, AP-1gamma, CG12645, CtsL1, CG30269, g, rush, CG33965, Sap-r, wg, CG33096, rho, ru, RabX1, tkv, Psn, Osi15, Fas3, CG30423, TBC1D5, Als2, wit, fdl,
Lerp, Snx21, Crag, CG10026, CG4080, 14-3-3zeta, Lztr1, Rap2l, Rbpn-5, serp, Past1, CG6051, Pi3K68D, Tl, Syx7, EMC5, c11.1, spin, Trs31, CG6607, Rab7, CG13784, Rab19, nSyb, Lrrk,
CG13516, Pten, Plekhm1, Rme-8, RhoBTB, Vps33B, CG6707, pen-2, Rab18, Nhe3, Vta1, nwk, CG42566, Vps51, RhoGAP68F, RabX4, Snx17, Vps15, TBC1D16, spartin, CG10237, Wdr81, S, CCDC53, Scamp,
Vha100-1, CG11178, CG33966, CG13559, Ccz1, PLCXD, CG42565, fz2, Vps39, Cln3, CG3191, Ndfip, Tsf1, scaf, Trs33, Gga, Rab27, Culd, lt, Bet3, Nct, wus, Hap40

Identifier: GO:0005768
Parent terms: is a cytoplasmic vesicle; part of endomembrane system
Child terms with annotated genes: early endosome (96); late endosome (125); endosome membrane (136); CORVET complex (6); endolysosome (4); ESCRT complex (21); recycling endosome (55); presynaptic endosome (3); TRAPPII protein complex (9)
